T70-White-Adipose Male 2W
Rattus norvegicus, Enrichr library MoTrPAC 2023

Set type: genes responding to endurance training in rat tissues
Resource: https://motrpac-data.org/

Up-regulated or higher (24):
- AABR07013388.1
- AABR07051548.2
- AABR07060953.1
- AABR07060979.1
- AABR07061001.1
- AABR07061005.2
- AABR07065651.6
- AABR07065699.3
- AABR07065705.5
- AABR07065823.2
- Dgat2l6 (diacylglycerol O-acyltransferase 2-like 6)
- Fmo1 (flavin containing dimethylaniline monoxygenase 1)
- Gga2 (golgi associated, gamma adaptin ear containing, ARF binding protein 2)
- Gzmfl1 (Granzyme F like 1)
- Pirb (paired Ig-like receptor B)
- Scn3a (sodium voltage-gated channel alpha subunit 3)
- Serpina3a (serine (or cysteine) peptidase inhibitor, clade A, member 3A)
- Slc25a35 (solute carrier family 25, member 35)
- Slc36a2 (solute carrier family 36 member 2)
- Them5 (thioesterase superfamily member 5)
- Tlcd3b (TLC domain containing 3B)
- Tmem45a (transmembrane protein 45A)
- Trbv1
- Trim67 (tripartite motif-containing 67)

Down-regulated or lower (74):
- Sbk3 (SH3 domain binding kinase family, member 3)
- Apobec2 (apolipoprotein B mRNA editing enzyme catalytic subunit 2)
- Myot (myotilin)
- Pcsk1n (proprotein convertase subtilisin/kexin type 1 inhibitor)
- Lrrc38 (leucine rich repeat containing 38)
- Smco1 (single-pass membrane protein with coiled-coil domains 1)
- Klhl41 (kelch-like family member 41)
- Krt25 (keratin 25)
- Asb9 (ankyrin repeat and SOCS box-containing 9)
- Srpk3 (SRSF protein kinase 3)
- Actn3 (actinin alpha 3)
- Phf5a (PHD finger protein 5A)
- Krt77 (keratin 77)
- Fam131a (family with sequence similarity 131, member A)
- AABR07044416.2
- Neb (nebulin)
- AABR07017789.1
- Myh1 (myosin heavy chain 1)
- Asb12 (ankyrin repeat and SOCS box-containing 12)
- Csrp3 (cysteine and glycine rich protein 3)
- Myh7 (myosin heavy chain 7)
- Actc1 (actin, alpha, cardiac muscle 1)
- AABR07034729.1
- Sdr16c6 (short chain dehydrogenase/reductase family 16C, member 6)
- Tmem233 (transmembrane protein 233)
- AABR07025277.1
- Abra (actin-binding Rho activating protein)
- Ckm (creatine kinase, M-type)
- Spink5 (serine peptidase inhibitor, Kazal type 5)
- Vgll2 (vestigial-like family member 2)
- Sypl2 (synaptophysin-like 2)
- Nrap (nebulin-related anchoring protein)
- AABR07034730.3
- AABR07052585.1
- AABR07051555.1
- AABR07032724.1
- Myoz1 (myozenin 1)
- AABR07065776.3
- Lipm (lipase, family member M)
- C16h10orf71 (similar to human chromosome 10 open reading frame 71)
- AABR07031489.1
- AABR07030443.2
- AABR07005775.1
- Art1 (ADP-ribosyltransferase 1)
- Itprid1 (ITPR interacting domain containing 1)
- Tceal5 (transcription elongation factor A like 5)
- Tnnc2 (troponin C2, fast skeletal type)
- Izumo1r (IZUMO1 receptor, JUNO)
- Hyal4 (hyaluronidase 4)
- Asb18 (ankyrin repeat and SOCS box-containing 18)
- AABR07060994.1
- Serpinb2 (serpin family B member 2)
- Mybpc2 (myosin binding protein C2)
- Ampd1 (adenosine monophosphate deaminase 1)
- AABR07039000.1
- Ryr1 (ryanodine receptor 1)
- AABR07032724.3
- Myh8 (myosin heavy chain 8)
- Clcn1 (chloride voltage-gated channel 1)
- LOC108348096
- Shank2 (SH3 and multiple ankyrin repeat domains 2)
- Pvalb (parvalbumin)
- AABR07002677.1
- Mypn (myopalladin)
- Tceal7 (transcription elongation factor A like 7)
- Myl11 (myosin light chain 11)
- AABR07052585.2
- Elovl3 (ELOVL fatty acid elongase 3)
- Robo4 (roundabout guidance receptor 4)
- Myo18b (myosin XVIIIb)
- Art5 (ADP-ribosyltransferase 5)
- AABR07051533.1
- Klk7 (kallikrein-related peptidase 7)
- LOC102550325 (uncharacterized LOC102550325)
